Structure: embryo (part 6 of 14)
Species: Mus musculus
Database: Alliance of Genome Resources curated wild-type expression
Identifier: EMAPA:16039
Parent terms: part of mouse; part of conceptus
Child terms with annotated genes: inner cell mass (905); epiblast (183); body cavity or lining (927); embryo endoderm (455); embryo ectoderm (9608); embryo mesoderm (699); primitive streak (356); organ system (15380); branchial arch (1549); tail bud (85); epithelium (5537); mesendoderm (34); connective tissue (2614); organ (14810); embryo mesenchyme (4473); body region (13315)
Aspect: anatomical structure
Further genes annotated only to more specific terms: 9537

Genes expressed here, continued:
- Gpr155: (TS25, RT-PCR) PMID:20537985; (TS10, RT-PCR) PMID:20537985; 2 more
- Fkbp9: (TS25, northern) PMID:10524204; (TS23, northern) PMID:10524204; 2 more
- Rnaseh2a: (TS13, immunohistochemistry) PMID:22579044; (TS21, immunohistochemistry) PMID:22579044; 1 more
- Plxnd1: (TS15, RNA in situ) PMID:12412018; (TS23, RNA in situ) PMID:21267068
- Isca1: (TS20, knock-in reporter) PMID:24194600
- Cyp26b1: (TS22, RT-PCR) PMID:24733397
- Kif5c: (TS24, RNA in situ) PMID:15226823
- Ifitm5: (TS25, RT-PCR) PMID:18505827; (TS23, RT-PCR) PMID:18505827
- Sdcbp2: (TS23, RNA in situ) PMID:21267068
- Ralgapa1: (TS19, RNA in situ) PMID:12200424
- Meox1: (TS14, immunohistochemistry) PMID:10589677; (TS11, RT-PCR) PMID:9441674; 7 more
- Dynll2: (TS19, RT-PCR) PMID:25294941
- Tmod2: (TS23, northern) PMID:10662549; (TS25, northern) PMID:10662549; 3 more
- Nrdc: (TS23, RT-PCR) PMID:21574244; (TS10, RT-PCR) PMID:21574244; 2 more
- Kdm8: (TS11, RT-PCR) PMID:22241836; (TS15, RT-PCR) PMID:22241836; 7 more
- Dnajb11: (TS20, RT-PCR) PMID:20197277
- Prokr1: (TS23, RT-PCR) PMID:12746324; (TS20, knock-in reporter) PMID:24194600
- Dip2a: (TS16, RT-PCR) PMID:20861081; (TS13, RT-PCR) PMID:12466854; 7 more
- Wars2: (TS20, knock-in reporter) PMID:24194600
- Impa1: (TS11, RT-PCR) PMID:17460611; (TS20, RT-PCR) PMID:17460611; 1 more
- Dnajb1: (TS19, western) PMID:12748967; (TS13, western) PMID:12748967; 2 more
- Cdh2: (TS17, RT-PCR) PMID:31704914; (TS16, western) PMID:21922637; 11 more
- Csad: (TS23, RT-PCR) PMID:17153590; (TS26, RT-PCR) PMID:17153590; 2 more
- Hdgf: (TS13, RNA in situ) PMID:18973680; (TS11, RNA in situ) PMID:18973680
- Hectd4: (TS17, RT-PCR) PMID:20168089
- Des: (TS13, RNA in situ) PMID:24142690; (TS13, RT-PCR) PMID:9876177; 4 more
- Ptgs2: (TS19, western) PMID:12087061; (TS21, RT-PCR) PMID:14632179; 8 more
- Zrsr2-ps1 (zinc finger (CCCH type), RNA binding motif and serine/arginine rich 2, pseudogene 1): (TS15, RT-PCR) PMID:17371845
- Prickle2: (TS12, RNA in situ) PMID:22008794; (TS12, RT-PCR) PMID:34274973; 1 more
- Heg1: (TS20, knock-in reporter) PMID:24194600
- Map4k2: (TS23, RT-PCR)
- Map1lc3b: (TS17, western) PMID:29775594
- Cops8 (COP9 signalosome subunit 8): (TS13, RT-PCR) PMID:14636993; (TS11, northern) PMID:14636993; 10 more
- Brk1: (TS09, knock-in reporter) PMID:20861187; (TS21, knock-in reporter) PMID:20861187
- Ildr2: (TS11, RNA in situ) PMID:18973680; (TS13, RNA in situ) PMID:18973680
- Nkx2-1: (TS16, RNase protection) PMID:1346742; (TS13, RNA in situ) PMID:32445470; 3 more
- Ntmt1: (TS20, RNA in situ) PMID:39349721
- Spry1: (TS24, RNA in situ) PMID:15226823
- L1cam (L1 cell adhesion molecule): (TS16, western) PMID:29109170
- Chfr: (TS15, western) PMID:21245198
- AI606141: (TS20, RT-PCR) PMID:15526289; (TS17, RT-PCR) PMID:15526289; 1 more
- Pcdh9: (TS23, northern) PMID:9787079; (TS20, knock-in reporter) PMID:24194600; 2 more
- Kif3c: (TS20, knock-in reporter) PMID:24194600; (TS17, RNA in situ) PMID:11331403
- Fgf10: (TS25, northern) PMID:9332392; (TS18, northern) PMID:9332392; 7 more
- Snapin: (TS20, knock-in reporter) PMID:24194600
- Slc27a2: (TS17, RT-PCR) PMID:20376577
- Ap2b1: (TS17, RT-PCR) PMID:12383505; (TS22, RT-PCR) PMID:12383505; 1 more
- Abhd2: (TS23, RT-PCR) PMID:11922611; (TS18, RT-PCR) PMID:11922611; 2 more
- Gas1: (TS23, RT-PCR); (TS15, RNA in situ) PMID:11356029; 6 more
- Naa20: (TS24, RNA in situ) PMID:15226823
- Cadm1: (TS11, RNA in situ) PMID:18973680; (TS24, RNA in situ) PMID:15226823; 1 more
- Cobl (cordon-bleu WH2 repeat): (TS15, knock-in reporter) PMID:14512015; (TS13, knock-in reporter) PMID:14512015; 4 more
- AI506816: (TS11, RNA in situ) PMID:18973680; (TS13, RNA in situ) PMID:18973680
- Pphln1: (TS19, knock-in reporter) PMID:19621438
- Sgsm1: (TS18, northern) PMID:17509819; (TS23, northern) PMID:17509819; 1 more
- Kif26b: (TS20, knock-in reporter) PMID:24194600; (TS20, knock-in reporter) PMID:27626380
- Irf9: (TS12, RT-PCR) PMID:33230114; (TS14, RT-PCR) PMID:33230114; 1 more
- Pgm2: (TS15, RT-PCR) PMID:8948440
- Mef2d: (TS11, RNA in situ) PMID:8614558; (TS13, northern) PMID:8614558; 3 more
- Cdc14a (CDC14 cell division cycle 14A): (TS20, knock-in reporter) PMID:24194600
- Fras1: (TS25, RT-PCR) PMID:17462874; (TS26, RT-PCR) PMID:17462874; 8 more
- S100a8 (S100 calcium binding protein A8 (calgranulin A)): (TS21, RT-PCR) PMID:15069704; (TS19, RT-PCR) PMID:15069704; 2 more
- Ppp1r35: (TS15, knock-in reporter) PMID:32628936; (TS09, RT-PCR); 9 more
- Bag1: (TS23, RT-PCR)
- Irgm1: (TS23, RT-PCR)
- Lims2: (TS25, northern) PMID:12651156; (TS23, northern) PMID:12651156; 6 more
- Pou3f1: (TS10, RT-PCR) PMID:21185279; (TS09, RNA in situ) PMID:24929964; 2 more
- Nptx2: (TS11, RNA in situ) PMID:18973680
- Emc9: (TS15, RT-PCR) PMID:11345588
- Cbln3: (TS20, knock-in reporter) PMID:24194600
- Adamts18: (TS11, RT-PCR) PMID:20637190
- Slc6a11: (TS23, RNA in situ) PMID:21267068; (TS23, RT-PCR)
- Jarid2: (TS19, western) PMID:29628311; (TS19, western) PMID:10913339
- Pak4: (TS15, western) PMID:22173944
- AF357426: (TS24, northern) PMID:12937418
- Tmsb4x: (TS23, RT-PCR) PMID:19233202; (TS26, RT-PCR) PMID:19233202; 11 more
- E2f2: (TS24, western) PMID:10853823; (TS22, western) PMID:10853823; 6 more
- Ighm: (TS25, northern) PMID:11902337
- Htr3b: (TS20, knock-in reporter) PMID:24194600; (TS17, RT-PCR) PMID:28031476
- Slco2b1 (solute carrier organic anion transporter family, member 2b1): (TS23, RNA in situ) PMID:21267068
- Rgp1: (TS20, knock-in reporter) PMID:24194600
- Usp42: (TS20, northern) PMID:16904385; (TS26, northern) PMID:16904385; 15 more
- Slc25a12: (TS24, RNA in situ) PMID:15226823; (TS23, RNA in situ) PMID:21267068
- Tnf: (TS25, northern) PMID:21153132; (TS19, RT-PCR) PMID:29330412; 8 more
- F12: (TS17, RT-PCR) PMID:11154109; (TS22, RT-PCR) PMID:11154109; 2 more
- Azin1 (antizyme inhibitor 1): (TS23, RNA in situ) PMID:21267068; (TS11, RT-PCR) PMID:18583422; 2 more
- Mmrn2: (TS22, RT-PCR) PMID:14996434; (TS24, RT-PCR) PMID:14996434; 4 more
- Mir3099: (TS10, RT-PCR) PMID:21466694; (TS19, RNA in situ) PMID:21466694; 1 more
- Aard: (TS21, RNA in situ) PMID:17486547
- Anxa2: (TS20, RNA in situ) PMID:19243017
- Robo1: (TS23, northern) PMID:9608531; (TS25, northern) PMID:9608531; 2 more
- Insm2: (TS21, northern) PMID:21343251; (TS09, northern) PMID:21343251; 11 more
- D11Pas22: (TS22, RT-PCR) PMID:12383505; (TS17, RT-PCR) PMID:12383505
- Hoxd10: (TS19, RNA in situ) PMID:26238476; (TS15, RNA in situ) PMID:33257809; 7 more
- Cldn24: (TS23, RT-PCR) PMID:21276448; (TS25, RT-PCR) PMID:21276448; 2 more
- Mir144: (TS17, RNA in situ) PMID:16369549
- Dync1i1: (TS15, RT-PCR) PMID:16341224; (TS25, RT-PCR) PMID:20657784
- Popdc1: (TS20, northern) PMID:11863357; (TS23, northern) PMID:11863357
- Ncapg2: (TS10, northern) PMID:14729962; (TS23, northern) PMID:14729962; 5 more
- Gfod1: (TS20, knock-in reporter) PMID:24194600
- Nfic: (TS22, RNA in situ) PMID:9056636; (TS24, RNA in situ) PMID:15226823; 1 more
- Mir142: (TS17, RNA in situ) PMID:16369549
- Ppox: (TS23, RT-PCR); (TS17, RNA in situ); 4 more
- Ints10: (TS20, knock-in reporter) PMID:24194600
- Apom: (TS25, northern) PMID:15147633; (TS21, RT-PCR) PMID:15102887; 14 more
- Nme2: (TS23, RNA in situ) PMID:12383506; (TS23, RNA in situ) PMID:21267068; 6 more
- Nusap1: (TS21, RNA in situ) PMID:20807801; (TS20, RT-PCR) PMID:20807801; 9 more
- Pgm1: (TS11, RNA in situ); (TS11, RNA in situ) PMID:18973680
- Mir338: (TS15, RNA in situ) PMID:16369549; (TS17, RNA in situ) PMID:16369549
- Cfdp1: (TS12, immunohistochemistry) PMID:10415329; (TS16, RNA in situ) PMID:10415329
- Cyp1b1: (TS25, RT-PCR) PMID:12745259; (TS25, RT-PCR) PMID:15752708; 4 more
- Mir103-1: (TS15, RNA in situ) PMID:20558326
- Mylk3: (TS14, RT-PCR) PMID:27217161
- Dchs1: (TS15, RT-PCR) PMID:30070635
- Mbtps1: (TS11, RNA in situ) PMID:25652402
- Drc1: (TS15, RT-PCR) PMID:27340223
- Six4: (TS15, RNA in situ) PMID:26034287; (TS19, RT-PCR) PMID:19102749
- Mrgpre: (TS20, knock-in reporter) PMID:24194600
- Pla2g1b (phospholipase A2, group IB, pancreas): (TS25, northern) PMID:11313018
- Etv5: (TS19, knock-in reporter) PMID:30923534; (TS12, RT-PCR) PMID:19004856; 7 more
- Foxk1: (TS18, RT-PCR) PMID:9271401; (TS24, RT-PCR) PMID:9271401; 3 more
- Yap1: (TS20, RT-PCR) PMID:20035012; (TS13, immunohistochemistry) PMID:19004856; 4 more
- Mir200a: (TS17, RNA in situ) PMID:16369549
- Rbm4b: (TS20, knock-in reporter) PMID:24194600
- Zfp42: (TS15, RT-PCR) PMID:21057502; (TS15, RT-PCR) PMID:27026076
- Epx: (TS21, RT-PCR) PMID:10770291; (TS19, RT-PCR) PMID:10770291; 2 more
- Paqr7: (TS18, RT-PCR) PMID:21574244; (TS25, RT-PCR) PMID:21574244; 3 more
- Eif3g: (TS15, western) PMID:34752747
- Kctd13: (TS21, RNA in situ) PMID:36196997
- Chtf18: (TS22, northern) PMID:18250106; (TS20, knock-in reporter) PMID:24194600
- Oprk1: (TS23, RT-PCR)
- Kcnj12: (TS23, RT-PCR)
- Rab13: (TS21, RNA in situ) PMID:41155247
- Paxbp1: (TS15, RT-PCR) PMID:12466854; (TS13, RT-PCR) PMID:12466854; 3 more
- Slc35a1: (TS10, northern) PMID:10578063; (TS25, northern) PMID:10578063; 3 more
- Kdr: (TS22, RT-PCR) PMID:8756005; (TS22, RT-PCR) PMID:15613470; 63 more
- Apc: (TS23, RT-PCR); (TS15, RT-PCR) PMID:12645927
- Mrps23 (mitochondrial ribosomal protein S23): (TS13, RT-PCR) PMID:32987154; (TS11, RT-PCR) PMID:32987154
- Masp2: (TS23, RT-PCR) PMID:15950722; (TS22, RT-PCR) PMID:15950722; 2 more
- Slc75a1: (TS20, knock-in reporter) PMID:24194600
- Barx1: (TS20, northern) PMID:7669690; (TS22, northern) PMID:7669690; 7 more
- Sema3a: (TS17, northern) PMID:7748561; (TS21, northern) PMID:7748561; 6 more
- Dicer1: (TS22, RNA in situ) PMID:16036130; (TS23, northern) PMID:15613470; 7 more
- Col6a3: (TS17, RT-PCR) PMID:8806434; (TS19, RT-PCR) PMID:8806434
- Vit: (TS13, RNA in situ) PMID:22008794
- Ppp2cb: (TS11, immunohistochemistry) PMID:9770493; (TS09, immunohistochemistry) PMID:9770493
- Ric8a: (TS08, immunohistochemistry) PMID:21069829; (TS09, immunohistochemistry) PMID:21069829; 2 more
- Fbxo30: (TS20, knock-in reporter) PMID:24194600; (TS23, RNA in situ) PMID:21267068
- D11Pas75: (TS22, RT-PCR) PMID:12383505; (TS17, RT-PCR) PMID:12383505
- Lgals3 (lectin, galactose binding, soluble 3): (TS20, RT-PCR) PMID:23874215
- Slc23a2: (TS26, RNA in situ) PMID:28177761
- Tfdp2: (TS20, western) PMID:12588846; (TS13, western) PMID:12588846; 3 more
- Trit1: (TS13, RT-PCR); (TS20, knock-in reporter) PMID:24194600; 2 more
- Ankrd27: (TS22, RT-PCR) PMID:16525121; (TS14, RT-PCR) PMID:16525121; 7 more
- 4932702M13Rik: (TS13, RNA in situ) PMID:22008794
- 5730408K05Rik: (TS13, RNA in situ) PMID:18973680; (TS11, RNA in situ) PMID:18973680
- Hmga2 (high mobility group AT-hook 2): (TS21, northern) PMID:8918814; (TS21, northern) PMID:11801530; 26 more
- Rps6kb1: (TS15, western) PMID:17043309; (TS19, western) PMID:17082189; 4 more
- Ckap5: (TS17, western) PMID:23077057; (TS21, western) PMID:23077057
- Glmp (glycosylated lysosomal membrane protein): (TS14, northern) PMID:11444019; (TS25, northern) PMID:11444019; 2 more
- Fdxacb1 (ferredoxin-fold anticodon binding domain containing 1): (TS20, knock-in reporter) PMID:24194600
- Lyar: (TS15, northern) PMID:8491376; (TS21, northern) PMID:8491376
- Jam2: (TS15, RT-PCR) PMID:16914739; (TS15, RT-PCR) PMID:12466854; 7 more
- Sfrp4: (TS22, RT-PCR) PMID:21041481; (TS19, RNA in situ) PMID:35831952; 5 more
- Irf2bp2: (TS17, immunohistochemistry) PMID:20702774; (TS23, immunohistochemistry) PMID:20702774
- Dsg1c: (TS25, RT-PCR) PMID:12787123
- Map3k3: (TS14, RT-PCR) PMID:10700190; (TS12, RT-PCR) PMID:19008476
- Six1: (TS19, RT-PCR) PMID:19102749; (TS21, knock-in reporter) PMID:12834866; 5 more
- Itga6: (TS18, immunohistochemistry) PMID:23924630; (TS09, RT-PCR) PMID:7583004; 13 more
- Bglap (bone gamma carboxyglutamate protein): (TS25, RNase protection) PMID:8288580; (TS23, RT-PCR) PMID:8288580; 4 more
- Flot2: (TS23, RT-PCR)
- Klk1b21 (kallikrein 1-related peptidase b21): (TS11, RT-PCR) PMID:10456837; (TS15, RT-PCR) PMID:10456837; 1 more
- Pde9a: (TS20, RT-PCR) PMID:12466854; (TS15, RT-PCR) PMID:12466854
- Fabp1: (TS13, RT-PCR) PMID:20559753
- Mrps27: (TS13, RT-PCR) PMID:32987154; (TS11, RT-PCR) PMID:32987154
- Ptgis: (TS23, RT-PCR) PMID:12745259; (TS18, RT-PCR) PMID:12745259; 4 more
- Klf13: (TS12, RNA in situ) PMID:11335124; (TS14, RT-PCR) PMID:10642511; 6 more
- Crebbp: (TS15, RNA in situ) PMID:10906457; (TS15, RNA in situ) PMID:10610021; 13 more
- Isg15: (TS25, RT-PCR) PMID:22284419; (TS22, RT-PCR) PMID:22284419
- Thbs1: (TS11, RT-PCR) PMID:20637190
- Hmgb1 (high mobility group box 1): (TS13, RNA in situ) PMID:18973680; (TS17, RNA in situ) PMID:21384471; 7 more
- Kcna2 (potassium voltage-gated channel, shaker-related subfamily, member 2): (TS13, RNA in situ) PMID:22008794
- Sstr1: (TS23, RT-PCR)
- Senp2: (TS06, knock-in reporter) PMID:26142281; (TS17, RT-PCR) PMID:25299344
- Ushbp1: (TS23, RNA in situ) PMID:21267068; (TS17, RT-PCR) PMID:22016184; 3 more
- Mapk4 (mitogen-activated protein kinase 4): (TS19, RT-PCR) PMID:20956558; (TS15, RT-PCR) PMID:20956558; 3 more
- Wfdc2: (TS25, RT-PCR) PMID:12909348; (TS10, RT-PCR) PMID:12909348; 3 more
- Mir96: (TS15, RNA in situ) PMID:16369549; (TS17, RNA in situ) PMID:16369549
- Fh1: (TS18, northern) PMID:9032278; (TS10, northern) PMID:9032278; 3 more
- mt-Atp6: (TS15, western) PMID:28173120
- Dsg1a: (TS25, RT-PCR) PMID:12787123; (TS23, RT-PCR) PMID:12787123; 1 more
- Itgb5: (TS20, northern) PMID:8821033; (TS25, northern) PMID:11936189; 7 more
- Sclt1: (TS17, western) PMID:36407107; (TS17, RT-PCR) PMID:36407107
- Mir302d: (TS13, RT-PCR) PMID:18710938; (TS09, RT-PCR) PMID:18710938; 1 more
- Fbxw7as1: (TS15, immunohistochemistry) PMID:16293765
- Mir339: (TS19, knock-in reporter) PMID:22570807
- Dmtf1: (TS24, RNA in situ) PMID:15226823
- Mmp15: (TS12, RNA in situ) PMID:22008794; (TS13, RNA in situ) PMID:22008794; 1 more
- Dkc1: (TS23, northern) PMID:10903840; (TS25, northern) PMID:10903840; 7 more
- Map3k4: (TS25, northern) PMID:15731347; (TS23, northern) PMID:15731347; 3 more
- Slc26a2: (TS23, RT-PCR)
- Dppa3: (TS12, immunohistochemistry) PMID:22019303; (TS11, immunohistochemistry) PMID:15582778; 1 more
- Tmed9: (TS15, RT-PCR) PMID:20178780; (TS15, western) PMID:20178780
- Efna1: (TS19, RNA in situ) PMID:26238476; (TS07, RT-PCR) PMID:17039519
- Ndufa7: (TS16, RT-PCR) PMID:15112104; (TS09, RT-PCR) PMID:15112104
- Nr2c2: (TS23, RT-PCR); (TS14, RT-PCR) PMID:9006963
- Med23: (TS23, RNA in situ) PMID:21267068
- Cdk5r2: (TS24, RNA in situ) PMID:15226823
- Gba1: (TS08, RNA in situ) PMID:11749048; (TS20, RNA in situ) PMID:11749048; 7 more
- Kdm1a: (TS09, knock-in reporter) PMID:20713442; (TS17, knock-in reporter) PMID:20713442; 3 more
- Grhl2: (TS15, RT-PCR) PMID:20654612; (TS17, RNA in situ) PMID:16831572; 1 more
- 2610201A13Rik: (TS13, RNA in situ) PMID:18973680; (TS11, RNA in situ) PMID:18973680
- Pdk1: (TS24, immunohistochemistry) PMID:33106477
- Cdh23: (TS25, RT-PCR) PMID:11138008; (TS18, RT-PCR) PMID:11138008; 1 more
- Prdm16: (TS15, RNA in situ) PMID:19853285; (TS19, RNA in situ) PMID:19853285; 3 more
- Col6a1 (collagen, type VI, alpha 1): (TS13, RT-PCR) PMID:8806434; (TS13, RT-PCR) PMID:12466854; 15 more
- Meis1: (TS25, northern) PMID:8950991; (TS18, northern) PMID:8950991; 7 more
- Zfp961: (TS20, knock-in reporter) PMID:24194600
- Slc25a19: (TS23, RNA in situ) PMID:21267068
- Spata6: (TS17, RT-PCR) PMID:12771232; (TS15, RT-PCR) PMID:12771232; 6 more
- Tet3: (TS13, RNA in situ) PMID:28504700; (TS13, RT-PCR) PMID:28504700; 3 more
- Agtrap (angiotensin II, type I receptor-associated protein): (TS11, RNA in situ) PMID:18973680; (TS11, RT-PCR) PMID:9811942; 1 more
- Zmym4: (TS24, RNA in situ) PMID:15226823
- Rplp0: (TS15, RT-PCR) PMID:29763474; (TS21, northern) PMID:9582278; 1 more
- Dusp8: (TS20, RT-PCR) PMID:12589428
- Gpr19: (TS20, knock-in reporter) PMID:24194600; (TS23, RT-PCR)
- Igsf10: (TS26, RT-PCR) PMID:40096611; (TS18, RT-PCR) PMID:40096611
- Atf7ip2: (TS21, RT-PCR) PMID:16850184; (TS13, RT-PCR) PMID:16850184; 6 more
- Tgm2: (TS26, RT-PCR) PMID:15857675; (TS17, immunohistochemistry) PMID:23896968; 3 more
- Pnoc: (TS23, RT-PCR)
- Cul1: (TS24, RNA in situ) PMID:15226823
- H4c16: (TS20, RT-PCR) PMID:21605641; (TS09, RT-PCR) PMID:21605641; 3 more
- Emg1: (TS19, RNA in situ) PMID:20858271; (TS15, RNA in situ) PMID:20858271; 4 more
- Rangap1: (TS09, RNA in situ) PMID:8314081; (TS13, RNA in situ) PMID:8314081; 2 more
- Nanos3: (TS15, RT-PCR) PMID:20174582; (TS11, RT-PCR) PMID:20174582
- Septin9: (TS23, northern) PMID:10666245; (TS10, northern) PMID:10666245; 3 more
- Men1: (TS19, RNA in situ) PMID:10341092; (TS19, RNA in situ) PMID:9893060; 21 more
- Camk1g: (TS23, northern) PMID:12637513; (TS25, northern) PMID:12637513; 1 more
- Ggnbp2: (TS17, RT-PCR) PMID:26764350
- Pou4f2: (TS15, RNase protection) PMID:7904822
- Vsnl1: (TS11, RT-PCR) PMID:24677751; (TS09, RT-PCR) PMID:24677751
- Pgam2: (TS22, RNA in situ) PMID:17626619
- Tex19.2: (TS11, RT-PCR) PMID:22447323; (TS15, RT-PCR) PMID:22447323; 1 more
- Kif1b: (TS23, northern) PMID:10571041; (TS20, knock-in reporter) PMID:24194600
- Nmrk2: (TS20, knock-in reporter) PMID:24194600; (TS12, RT-PCR) PMID:31784461
- Prkar2a (protein kinase, cAMP dependent regulatory, type II alpha): (TS13, western) PMID:12004056; (TS20, western) PMID:26582204; 6 more
- Pds5b: (TS21, RNA in situ) PMID:17652350
- Syf2: (TS11, western) PMID:22448250; (TS11, RT-PCR) PMID:22448250
- Mbd4: (TS26, RNA in situ) PMID:15953540; (TS20, RNA in situ) PMID:15953540
- Pear1: (TS23, RT-PCR) PMID:19915564
- Camk2b: (TS23, RT-PCR)
- Hsbp1: (TS15, RNA in situ) PMID:24380799; (TS13, knock-in reporter) PMID:24380799; 4 more
- Klb (klotho beta): (TS23, northern) PMID:11044614; (TS25, northern) PMID:11044614; 1 more
- App (amyloid beta precursor protein): (TS20, RT-PCR) PMID:12466854; (TS11, RNA in situ) PMID:18973680; 4 more
- Rttn: (TS15, knock-in reporter) PMID:11900971; (TS17, knock-in reporter) PMID:11900971; 4 more
- Magea4: (TS10, RT-PCR)
- Slc61a1: (TS22, immunohistochemistry) PMID:27272503
- Ackr3: (TS21, RNA in situ) PMID:31211835; (TS22, northern) PMID:16940167; 1 more
- Srxn1: (TS11, RT-PCR) PMID:17697936
- Flt3l: (TS14, RT-PCR) PMID:8896402; (TS13, RT-PCR) PMID:8896402; 1 more
- Sptbn4: (TS10, RT-PCR) PMID:11294830
- Cdkn1a: (TS23, western) PMID:12007403; (TS20, RT-PCR) PMID:20035012; 26 more
- Armcx3: (TS17, RNA in situ) PMID:22569362
- Ugcg: (TS11, knock-in reporter) PMID:12417405
- Cacnb3: (TS23, RT-PCR)
- Wnt4: (TS20, northern) PMID:2279700; (TS17, northern) PMID:2279700; 18 more
- Gadd45a: (TS13, RT-PCR) PMID:21843656; (TS15, RT-PCR) PMID:21843656; 4 more
- Eml4: (TS26, western) PMID:17196341; (TS18, RT-PCR) PMID:17196341; 5 more
- Alpl: (TS15, RT-PCR) PMID:2133555; (TS12, RT-PCR) PMID:8817450; 5 more
- Yy1: (TS20, RNA in situ) PMID:10490658; (TS11, immunohistochemistry) PMID:28682643; 10 more
- Slc35a2: (TS25, northern) PMID:10578063; (TS18, northern) PMID:10578063; 2 more
- Dmgdh: (TS13, RNA in situ) PMID:22008794; (TS12, RNA in situ) PMID:22008794
- Tdp2: (TS13, knock-in reporter) PMID:19598121; (TS10, northern) PMID:10764746; 7 more
- Opa3: (TS12, RT-PCR) PMID:21613372; (TS16, RT-PCR) PMID:21613372; 1 more
- Nlgn3: (TS22, RT-PCR) PMID:17540781
- Dppa5a: (TS06, RNA in situ) PMID:16166252; (TS12, RT-PCR) PMID:18061570; 8 more
- Ifngr1: (TS24, northern) PMID:8182339; (TS22, northern) PMID:8182339; 6 more
- Rab6b: (TS17, western) PMID:20360680
- Pak3: (TS15, RT-PCR) PMID:18425126
- Csrp2 (cysteine and glycine-rich protein 2): (TS18, northern) PMID:11748300; (TS22, northern) PMID:8626582; 8 more
- Adam2: (TS23, RT-PCR)
- Slc37a4: (TS23, RNA in situ) PMID:21267068
- Tigar: (TS12, RT-PCR) PMID:26334721
- Kif27 (kinesin family member 27): (TS23, northern) PMID:16459297; (TS18, northern) PMID:16459297; 2 more
- Col23a1: (TS19, RNA in situ) PMID:26238476
- Col4a5: (TS15, RT-PCR) PMID:14998921; (TS17, RT-PCR) PMID:14998921
- Tssk2: (TS20, RT-PCR) PMID:9037598
- Dnah10: (TS15, RNA in situ) PMID:20178780; (TS15, RT-PCR) PMID:20178780
- Ncam2: (TS15, RT-PCR) PMID:12466854; (TS20, RT-PCR) PMID:12466854
- Slc26a5: (TS22, RT-PCR) PMID:7607678
- Galnt2: (TS20, RNA in situ) PMID:11159923; (TS22, RNA in situ) PMID:11159923; 2 more
- Zfp37: (TS17, northern) PMID:1614869; (TS21, northern) PMID:1614869; 1 more
- Moxd1: (TS20, knock-in reporter) PMID:24194600
- Ccne1: (TS17, RT-PCR) PMID:41666193; (TS13, western) PMID:18206965; 7 more
- Csrnp2: (TS22, northern) PMID:17726538
- Sephs2: (TS14, northern) PMID:7588067; (TS13, northern) PMID:7588067
- Tmem151b: (TS20, knock-in reporter) PMID:24194600
- Kcmf1: (TS23, northern) PMID:12810064; (TS18, northern) PMID:12810064; 2 more
- Rpf1: (TS23, RNA in situ) PMID:21267068
- Itih5: (TS11, RNA in situ) PMID:18973680; (TS13, RNA in situ) PMID:18973680
- Arx: (TS19, RT-PCR) PMID:17932502
- Ddo: (TS24, RNA in situ) PMID:15226823
- Prmt8: (TS25, RT-PCR) PMID:19362146; (TS23, RT-PCR) PMID:19362146; 1 more
- Gpr183: (TS20, knock-in reporter) PMID:24194600
- Raver1: (TS22, northern) PMID:16051233; (TS20, RT-PCR) PMID:18061163; 8 more
- Basp1: (TS23, immunohistochemistry) PMID:14701728
- Rnmt: (TS20, knock-in reporter) PMID:24194600
- Col24a1: (TS23, northern) PMID:12874293
- Pml: (TS25, northern) PMID:8563172; (TS23, northern) PMID:8563172; 4 more
- Esrrg: (TS23, northern) PMID:10428842; (TS23, northern) PMID:10631096; 4 more
- Coq8b: (TS20, knock-in reporter) PMID:24194600
- Atp6v1c1: (TS10, northern) PMID:12527205; (TS23, northern) PMID:12527205; 2 more
- Mnx1: (TS13, RNA in situ) PMID:22008794; (TS12, RNA in situ) PMID:22008794
- Pon3: (TS16, RT-PCR) PMID:12840045; (TS23, RT-PCR); 2 more
- Gaa: (TS25, northern) PMID:10233847; (TS20, RNA in situ) PMID:10233847; 5 more
- Sox9: (TS15, northern) PMID:7704017; (TS15, RT-PCR) PMID:32736681; 14 more
- Calm4: (TS23, northern) PMID:12970338; (TS25, northern) PMID:12970338
- Marcksl1: (TS25, northern) PMID:8700893; (TS20, northern) PMID:8700893; 4 more
- Peg3: (TS20, northern) PMID:10195900; (TS15, RT-PCR) PMID:8563758; 9 more
- Tbx22: (TS20, knock-in reporter) PMID:24194600; (TS20, RT-PCR) PMID:12374769; 7 more
- Esr1: (TS13, RT-PCR) PMID:1472372; (TS17, RT-PCR) PMID:1472372; 5 more
- Brca1: (TS22, northern) PMID:8634697; (TS22, northern) PMID:11431698; 15 more
- Atpsckmt: (TS11, RNA in situ) PMID:18973680; (TS13, RNA in situ) PMID:18973680
- Rgs14: (TS15, immunohistochemistry) PMID:16145674
- Pcp4 (Purkinje cell protein 4): (TS26, RT-PCR) PMID:12466854; (TS13, RT-PCR) PMID:12466854; 2 more
- Map3k7: (TS17, western) PMID:16556914; (TS15, RT-PCR) PMID:16556914; 4 more
- Creb5: (TS17, RNA in situ) PMID:26238476
- Vav2: (TS19, northern) PMID:8710375
- Isl1: (TS09, RT-PCR) PMID:24186978; (TS11, RT-PCR) PMID:24186978; 6 more
- Htr1b: (TS17, RT-PCR) PMID:28031476; (TS23, RT-PCR); 1 more
- Pdzk1: (TS18, RT-PCR) PMID:12652657
- Ncaph2: (TS23, RNA in situ) PMID:21267068
- Rnf220: (TS22, RT-PCR) PMID:17540781; (TS17, western) PMID:33895473
- Kcnj5: (TS18, northern) PMID:9073506; (TS25, northern) PMID:9073506; 2 more
- Rdh10: (TS17, RNA in situ) PMID:22162152; (TS17, western) PMID:22162152; 4 more
- Cytl1: (TS25, RT-PCR) PMID:32736681; (TS22, RT-PCR) PMID:32736681; 1 more
- Adamts12: (TS11, RT-PCR) PMID:20637190
- Mgrn1: (TS15, RNA in situ) PMID:17075880
- Msl1: (TS22, RT-PCR) PMID:28609438; (TS26, RT-PCR) PMID:28609438; 3 more
- Naa35: (TS23, RNA in situ) PMID:21267068
- Manf: (TS23, RNA in situ) PMID:18718866
- 2610028H24Rik: (TS13, RT-PCR) PMID:12466854
- Ccnq: (TS24, RNA in situ) PMID:15226823
- Lig3: (TS17, RT-PCR) PMID:12383505; (TS11, RT-PCR) PMID:9811942; 1 more
- Csf2: (TS20, RT-PCR) PMID:20035012
- Onecut2: (TS14, RT-PCR) PMID:12971999; (TS12, RT-PCR) PMID:12971999
- Dmd: (TS15, RNA in situ) PMID:9626497
- Pdpk1: (TS23, northern) PMID:10075713; (TS19, RNA in situ) PMID:12711546; 7 more
- Gimap6: (TS20, knock-in reporter) PMID:24194600
- Mtf1: (TS20, knock-in reporter) PMID:24194600; (TS21, RNase protection) PMID:9582278
- Arhgap39: (TS17, western) PMID:28368047; (TS19, knock-in reporter) PMID:28368047; 1 more
- Rtn4ip1 (reticulon 4 interacting protein 1): (TS20, knock-in reporter) PMID:24194600; (TS23, RNA in situ) PMID:21267068
- Mir30e: (TS19, knock-in reporter) PMID:22570807
- Atp1b3: (TS20, RT-PCR) PMID:14656723; (TS17, RT-PCR) PMID:14656723; 7 more
- Fhl3: (TS22, RNA in situ) PMID:10906474
- Slc5a7: (TS23, RNA in situ) PMID:21267068
- Epcam (epithelial cell adhesion molecule): (TS13, RT-PCR) PMID:33230114
- Nfatc4: (TS20, knock-in reporter) PMID:24194600
- Prpf40b: (TS22, western) PMID:41360765; (TS17, western) PMID:41360765
- Kif3a: (TS15, immunohistochemistry) PMID:10330409; (TS22, RNA in situ) PMID:11331403; 4 more
- D17Wsu164e: (TS11, RT-PCR) PMID:9811942
- Fancg: (TS20, northern) PMID:11918676; (TS22, northern) PMID:11918676
- Ctbp2: (TS17, northern) PMID:10567582; (TS11, knock-in reporter) PMID:12101226; 4 more
- Ell: (TS22, RNA in situ) PMID:9037066; (TS11, RNA in situ) PMID:9037066; 1 more
- Aplnr: (TS26, RT-PCR) PMID:40096611; (TS18, RT-PCR) PMID:40096611; 1 more
- Ophn1: (TS26, RT-PCR) PMID:12932438; (TS26, RNA in situ) PMID:12932438; 10 more
- Trim24: (TS07, RT-PCR) PMID:16880268; (TS24, RNA in situ) PMID:15226823; 10 more
- Cd55: (TS23, RT-PCR)
- Uncx (UNC homeobox): (TS14, RNA in situ) PMID:17095659; (TS10, northern) PMID:8855241; 4 more
- Nalf1: (TS24, RNA in situ) PMID:15226823
- Top3a: (TS20, knock-in reporter) PMID:24194600; (TS15, RT-PCR) PMID:23900276; 1 more
- Ntn3: (TS15, RNA in situ) PMID:10381568; (TS15, northern) PMID:10366627; 3 more
- Igh-V7183: (TS23, RT-PCR)
- Irf6: (TS23, RT-PCR) PMID:21574244; (TS18, RT-PCR) PMID:21574244; 2 more
- Atp5mc2: (TS15, western) PMID:28173120
- Snapc2: (TS11, RT-PCR); (TS13, RT-PCR); 1 more
- Pln: (TS22, RT-PCR) PMID:1394867; (TS20, RT-PCR) PMID:1394867; 1 more
- Ywhaq (tyrosine 3-monooxygenase/tryptophan 5-monooxygenase activation protein theta): (TS23, RT-PCR)
- Pcdhga6: (TS23, RNA in situ) PMID:21267068
- Mib1: (TS08, northern) PMID:16061358; (TS25, northern) PMID:16061358; 17 more
- Cadps: (TS24, RNA in situ) PMID:15226823
- Adamts4: (TS11, RT-PCR) PMID:20637190
- Itgav: (TS14, RT-PCR) PMID:10700190
- Zbtb35: (TS15, RT-PCR) PMID:12163020; (TS22, RT-PCR) PMID:12163020; 6 more
- Cox7a1: (TS23, northern) PMID:9615220; (TS25, northern) PMID:9615220
- Kcnip3 (Kv channel interacting protein 3, calsenilin): (TS17, RT-PCR) PMID:11161465
- Foxa1: (TS11, RNA in situ) PMID:8375339; (TS25, RNase protection) PMID:8034310; 11 more
- Slc6a4: (TS21, RT-PCR) PMID:9165122; (TS12, RT-PCR) PMID:9165122; 2 more
- Nle1: (TS17, RT-PCR) PMID:12383505; (TS10, northern) PMID:16611995; 4 more
- Foxp1: (TS20, knock-in reporter) PMID:24194600
- mt-Co2: (TS11, immunohistochemistry) PMID:32376682; (TS09, immunohistochemistry) PMID:12370308
- Cript: (TS20, knock-in reporter) PMID:24194600; (TS24, RNA in situ) PMID:15226823
- Gja8: (TS14, RT-PCR) PMID:12097863; (TS16, RT-PCR) PMID:12097863
- Mapk3: (TS18, northern) PMID:14566055; (TS21, western) PMID:16217033; 12 more
- Cald1: (TS11, RNA in situ) PMID:18973680; (TS13, RNA in situ) PMID:18973680
- Arid3a: (TS20, knock-in reporter) PMID:24194600
- Mif: (TS23, RNA in situ) PMID:21267068
- Atmin (ATM interactor): (TS19, western) PMID:25294941
- Ogdh: (TS22, RNA in situ) PMID:17626619
- Sumo3: (TS13, western) PMID:24891386; (TS15, RT-PCR) PMID:12466854; 8 more
- Itga5: (TS22, RNA in situ) PMID:8821033; (TS24, western) PMID:20668528; 7 more
- Prmt3: (TS10, RT-PCR) PMID:19362146; (TS23, RT-PCR) PMID:19362146; 2 more
- Utf1: (TS10, RNA in situ) PMID:9524124
- Asap1: (TS19, RT-PCR) PMID:31246957; (TS19, western) PMID:31246957; 1 more
- Vtn: (TS16, immunohistochemistry) PMID:19760599; (TS12, immunohistochemistry) PMID:17504807; 2 more
- Ddx51: (TS23, RNA in situ) PMID:21267068
- Sfrp2: (TS18, RT-PCR) PMID:40096611; (TS08, RT-PCR) PMID:15880404; 8 more
- Cyp11a1: (TS15, immunohistochemistry) PMID:14576192; (TS10, RT-PCR) PMID:12745259
- Mab21l2: (TS15, RNA in situ) PMID:19482073
- Trem2 (triggering receptor expressed on myeloid cells 2): (TS22, RNA in situ) PMID:34321999
- Mrpl15: (TS13, RT-PCR) PMID:32987154; (TS13, RNA in situ) PMID:18973680; 2 more
- Cdin1: (TS13, RT-PCR); (TS11, RT-PCR)
- Lamtor5: (TS11, immunohistochemistry) PMID:35608036; (TS13, immunohistochemistry) PMID:35608036
- D11Pas61: (TS17, RT-PCR) PMID:12383505; (TS22, RT-PCR) PMID:12383505
- Mrps15: (TS13, RT-PCR) PMID:32987154; (TS11, RT-PCR) PMID:32987154
- Sdc1: (TS20, immunohistochemistry) PMID:2015796; (TS22, immunohistochemistry) PMID:7867507
- Mir130b (microRNA 130b): (TS15, RNA in situ) PMID:20558326
- Foxa2: (TS14, immunohistochemistry) PMID:9493826; (TS13, immunohistochemistry) PMID:40192104; 49 more
- Ndrg2: (TS13, RT-PCR) PMID:16520977; (TS17, RT-PCR) PMID:16520977; 12 more
- Cobll1: (TS17, RNA in situ) PMID:26238476; (TS19, RNA in situ) PMID:26238476
- Katnb1: (TS13, knock-in reporter) PMID:28791777; (TS09, knock-in reporter) PMID:28791777; 3 more
- Kntc1: (TS15, RT-PCR) PMID:20178780; (TS15, RNA in situ) PMID:20178780; 1 more
- Atp5pf: (TS20, RT-PCR) PMID:12466854; (TS13, RT-PCR) PMID:12466854; 3 more
- Golph3: (TS15, RT-PCR) PMID:9021147; (TS13, RT-PCR) PMID:9021147
- Sox1: (TS19, northern) PMID:8625802; (TS11, RT-PCR) PMID:33230114; 5 more
- Vipr2: (TS24, RNA in situ) PMID:15226823
- Hpcal1: (TS24, RNA in situ) PMID:15226823
- Hpn: (TS15, immunohistochemistry) PMID:8346233; (TS11, RNA in situ) PMID:18973680; 9 more
- Epha7: (TS15, RNA in situ) PMID:25073978
- Nkx1-2: (TS16, RT-PCR) PMID:10681422; (TS10, knock-in reporter) PMID:30201686; 6 more
- Pax3: (TS19, RT-PCR) PMID:8943322; (TS19, RT-PCR) PMID:31625560; 49 more
- Npy6r: (TS10, northern) PMID:8910373
- Slc22a29: (TS25, RT-PCR) PMID:19417012; (TS18, RT-PCR) PMID:19417012; 2 more
- Hpgd: (TS09, RNA in situ) PMID:31772225; (TS11, RNA in situ) PMID:31772225; 1 more
- Nmt2: (TS18, northern) PMID:15753093; (TS25, northern) PMID:15753093; 2 more
- Tcirg1: (TS10, RT-PCR) PMID:10702241; (TS17, RNA in situ) PMID:11393791; 6 more
- Dok7: (TS25, northern) PMID:9032278; (TS23, northern) PMID:9032278
- Ptpa: (TS19, RNA in situ) PMID:26238476; (TS17, RNA in situ) PMID:26238476
- Osbpl7: (TS20, RT-PCR) PMID:12215260; (TS10, RT-PCR) PMID:12215260
- Gdf3: (TS06, RNA in situ) PMID:16580991; (TS25, RT-PCR) PMID:15342483
- Dsg3: (TS18, RT-PCR) PMID:12787123; (TS25, RT-PCR) PMID:12787123; 2 more
- Stk35: (TS21, RNA in situ) PMID:29970477
- Adora2b: (TS20, knock-in reporter) PMID:24194600; (TS23, RT-PCR)
- Sod3: (TS23, western) PMID:21156216; (TS22, RT-PCR) PMID:21156216; 21 more
- Kcnq2 (potassium voltage-gated channel, subfamily Q, member 2): (TS18, northern) PMID:9666519; (TS25, northern) PMID:9666519; 2 more
